Organism: Homo sapiens
Source: miEAA, miRTarBase mature

microRNAs (29):
hsa-miR-1225-3p hsa-miR-1233-3p hsa-miR-129-2-3p hsa-miR-129-5p hsa-miR-3122 hsa-miR-320e hsa-miR-335-5p hsa-miR-3689d hsa-miR-383-3p hsa-miR-3913-5p hsa-miR-3922-5p hsa-miR-450a-1-3p hsa-miR-450b-3p hsa-miR-455-3p hsa-miR-5089-5p hsa-miR-5187-5p hsa-miR-6134 hsa-miR-615-3p hsa-miR-6513-5p hsa-miR-6516-5p hsa-miR-656-5p hsa-miR-665 hsa-miR-6728-5p hsa-miR-6840-3p hsa-miR-6851-5p
hsa-miR-769-3p hsa-miR-7977 hsa-miR-876-3p hsa-miR-887-5p

microRNA set: UBE2F
